Organism: Rattus norvegicus
Source: PathWhiz, Enrichment Map gene sets
Note: members projected from human orthologs

Genes (19):
- Ambra1 (autophagy and beclin 1 regulator 1)
- Becn1 (beclin 1)
- Bpnt1 (3'(2'), 5'-bisphosphate nucleotidase 1)
- Cct3 (chaperonin containing TCP1 subunit 3)
- Impa1 (inositol monophosphatase 1)
- Inpp4a (inositol polyphosphate-4-phosphatase type I A)
- Inpp5j (inositol polyphosphate-5-phosphatase J)
- Ipmk (inositol polyphosphate multikinase)
- Ippk (inositol-pentakisphosphate 2-kinase)
- Isyna1 (inositol-3-phosphate synthase 1)
- Itpk1 (inositol-tetrakisphosphate 1-kinase)
- Itpka (inositol-trisphosphate 3-kinase A)
- Miox (myo-inositol oxygenase)
- Pik3c3 (phosphatidylinositol 3-kinase, catalytic subunit type 3)
- Pik3r4 (phosphoinositide-3-kinase, regulatory subunit 4)
- Plcd1 (phospholipase C, delta 1)
- Ptpmt1 (protein tyrosine phosphatase, mitochondrial 1)
- Sacm1l (SAC1 like phosphatidylinositide phosphatase)
- Vac14 (VAC14 component of PIKFYVE complex)

Pathway: Inositol Metabolism
Identifier: PW088354
